Disease: cataract 42
Species: Xenopus tropicalis
Database: Alliance of Genome Resources disease annotations
Description: A cataract that has material basis in heterozygous mutation in the CRYBA2 gene on chromosome 2q35.
Identifier: DOID:0110237
Synonyms: CRYBA2-RELATED CONDITION
Parent terms: is a autosomal dominant disease; is a cataract
Evidence codes: IEA electronic annotation

Associated genes (1):
- cryba2 (crystallin beta A2): implicated via orthology, IEA based on CRYBA2 (Hsa)
